Relations of Homo sapiens ADD2 in curated interaction databases, through Pathway Commons

ADD2 interacts with ABRA (BioGRID) [PMID 33961781]; ACTB (BioGRID) [PMID 34079125, 35271311]; ADD1 (IntAct/BioGRID/HPRD) [PMID 7490111, 28514442, 33961781]; ADD3 (IntAct/BioGRID) [PMID 28514442, 33961781]; ALDH16A1 (IntAct/BioGRID) [PMID 28514442]; ANKRD29 (IntAct/BioGRID) [PMID 26186194, 28514442, 33961781]; APP (BioGRID) [PMID 21832049]; ATG16L1 (BioGRID) [PMID 30196744]; BAP1 (BioGRID) [PMID 35446349]; C11orf52 (BioGRID) [PMID 34079125]; CALM1 (HPRD) [PMID 7490111]; CALM2 (HPRD) [PMID 7490111]; CALM3 (HPRD) [PMID 7490111]; CAV1 (BioGRID) [PMID 34079125]; CRISP3 (BioGRID) [PMID 33961781]; CTAG2 (BioGRID) [PMID 33961781]; CTDSPL (IntAct/BioGRID) [PMID 27880917]; CXADR (BioGRID) [PMID 34079125]; DAPK1 (IntAct/BioGRID) [PMID 32707033]; DEF6 (IntAct/BioGRID) [PMID 26186194, 28514442, 33961781]; DNAJC5 (BioGRID) [PMID 33957083]; DPPA4 (IntAct/BioGRID) [PMID 26186194, 28514442, 33961781]; DUSP23 (IntAct/BioGRID) [PMID 28514442, 33961781]; EGFR (IntAct/BioGRID) [PMID 35384245]; EPHB2 (IntAct/BioGRID) [PMID 35384245].
ADD2 interacts with ESCO2 (BioGRID) [PMID 33961781]; FEM1A (BioGRID) [PMID 33961781]; FGFR1 (IntAct/BioGRID) [PMID 35384245]; FLOT1 (BioGRID) [PMID 34079125]; FYN (BioGRID/HPRD) [PMID 11526103]; GNL2 (BioGRID) [PMID 33961781]; GRAMD1B (BioGRID) [PMID 33961781]; HNF4A (BIND) [PMID 14988562]; HRAS (BioGRID) [PMID 30442766]; INTS4 (BioGRID) [PMID 33961781]; KIF23 (BioGRID) [PMID 31586073]; KRAS (BioGRID) [PMID 30442766, 34079125]; LAMP1 (IntAct/BioGRID) [PMID 29568061, 34079125]; LBH (BioGRID) [PMID 33961781]; LYN (BioGRID) [PMID 34079125]; MAPT (IntAct) [PMID 35063084]; MARCKS (BioGRID) [PMID 34079125]; MME (BioGRID) [PMID 33961781]; NR2C2 (BioGRID) [PMID 30463901]; NRAS (BioGRID) [PMID 30442766, 30639242]; NUDT12 (IntAct/BioGRID) [PMID 28514442, 33961781]; NUFIP1 (IntAct/BioGRID) [PMID 26186194, 28514442, 33961781]; OCLN (BioGRID) [PMID 34079125]; PECAM1 (BioGRID) [PMID 33961781]; PNKD (BioGRID) [PMID 33961781].
ADD2 interacts with PRKACA (HPRD) [PMID 9679146]; PRKCD (HPRD) [PMID 9679146]; PRKN (BioGRID) [PMID 35256949]; PTPRG (IntAct/BioGRID) [PMID 27880917]; PTPRZ1 (HPRD) [PMID 16105548]; RAB35 (BioGRID) [PMID 34079125]; RAC1 (BioGRID) [PMID 31871319]; RAC3 (BioGRID) [PMID 31871319]; RHOD (BioGRID) [PMID 31871319]; RHOF (BioGRID) [PMID 31871319]; RHOG (BioGRID) [PMID 31871319]; RHOJ (BioGRID) [PMID 31871319]; RHOQ (BioGRID) [PMID 31871319]; ROCK1 (IntAct/BioGRID) [PMID 28514442, 33961781]; ROCK2 (IntAct/BioGRID) [PMID 28514442, 33961781]; RPH3A (BioGRID/HPRD) [PMID 7707875, 7999065]; RPS14P3 (BioGRID) [PMID 33961781]; SALL1 (BioGRID) [PMID 33961781]; SERPINB13 (IntAct/BioGRID) [PMID 28514442, 33961781]; STX7 (BioGRID) [PMID 34079125]; TCIRG1 (BioGRID) [PMID 33961781]; TRIM67 (BioGRID) [PMID 36215168]; VPS13A (BioGRID) [PMID 24129186]; VPS33A (BioGRID) [PMID 29778605]; ZFPL1 (BioGRID) [PMID 34079125].
ADD2 interacts with ZNF641 (BioGRID) [PMID 33961781].
ADD2 is in a complex with ADD1 (IntAct) [PMID 14681455, 29862265]; DMTN (CORUM) [PMID 18347014]; SLC2A1 (CORUM) [PMID 18347014].